Lung_Moriya09_15genes
Homo sapiens, GeneSigDB

Table 2 15 predictor genes associated with lymph node metastasis from microarray analysis

Tissue: Lung
Study organism: Human
Platform: Custom Oligo Array
Source paper: PMID 18930562, table21

Genes (14):
- BTG3 (BTG anti-proliferation factor 3)
- CYB5A (cytochrome b5 type A)
- DDX24 (DEAD-box helicase 24)
- ELP3 (elongator acetyltransferase complex subunit 3)
- FOLR1 (folate receptor alpha)
- FTCD (formimidoyltransferase cyclodeaminase)
- GAPDH (glyceraldehyde-3-phosphate dehydrogenase)
- GDF15 (growth differentiation factor 15)
- HOXA4 (homeobox A4)
- NPC2 (NPC intracellular cholesterol transporter 2)
- OR11A1 (olfactory receptor family 11 subfamily A member 1)
- PEX6 (peroxisomal biogenesis factor 6)
- PLA2G1B (phospholipase A2 group IB)
- ZNF80 (zinc finger protein 80)
